# NCI-H1563

Organism: Homo sapiens
Source: Harmonizome dataset COSMIC Cell Line Gene Mutation Profiles
Set type: cell line
Association: gene-cell line associations by mutation of gene in cell line
Measurement: gene mutation by data aggregation

disease: adenocarcinoma; non-small cell lung cancer (Cell Line Ontology, CLO_0008000)

Genes (841):
AASDHPPT, ABCA13, ABCA7, ABCA9, ABI1, ABI3BP, ABLIM2, ABTB3, ACOT12, ACTR1B, ACTR5, ACY1, ADAM9, ADAMTS3, ADAMTS5, ADAMTSL1, ADAMTSL3, ADAMTSL5, ADGB, ADGRD2, ADGRE3, ADGRL1, ADIPOR1, AEBP1, AGL,
AHNAK, AHNAK2, AHSP, AK2, AKAP11, ALMS1, AMACR, AMPD1, AMY1C, ANGPTL3, ANK3, ANKFY1, ANKLE2, ANKRD28, ANKRD30B, ANKRD36, ANKRD36C, ANO2, ANO5, ANO8, AOC3, AP2A1, AP2A2, AP3B1, APBB1IP,
APOB, APPL2, ARAP1, ARFGEF1, ARFGEF3, ARFIP1, ARG2, ARHGAP11A, ARHGAP17, ARHGAP22, ARHGAP33, ARHGAP4, ARID1A, ARID2, ARMC8, ASAP1, ASPG, ASPSCR1, ASTN1, ASTN2, ATOH1, ATP11B, ATP1A4, ATP6V1B1, ATXN1,
ATXN2, B4GALT2, BABAM2, BAHCC1, BAHD1, BCAS2, BCAS3, BCOR, BEND2, BET1L, BICC1, BIRC7, BRCA1, BRINP3, BRIP1, BRS3, BRSK1, BRWD3, BTC, BUD23, C1QBP, C1QL4, C1QTNF8, C5, C5AR2,
C9, CACNA1B, CACNA1D, CACNA1G, CACNA2D4, CALCRL, CALHM1, CARD6, CARF, CARMIL2, CASP8AP2, CBL, CBLN2, CBX2, CC2D1B, CCAR1, CCDC144A, CCDC157, CCDC18, CCDC88A, CCK, CCL11, CCS, CCT8L2, CD1A,
CD1E, CD33, CD47, CD8B, CDC123, CDC25A, CDC42EP2, CDH26, CDON, CEP126, CFAP43, CFAP46, CFDP1, CFH, CHAMP1, CHGA, CHRM4, CIMAP1B, CKAP2, CLEC16A, CLK2, CLTC, CMAHP, CNOT10, CNTNAP2,
CNTNAP4, CNTNAP5, CNTRL, COL12A1, COL19A1, COL1A1, COL22A1, COL4A1, COL4A4, COL8A1, COMMD6, COP1, COPS4, CORO7, CPA2, CPSF3, CR1, CRAMP1, CRB2, CRISP3, CRY1, CSGALNACT2, CSNK1G1, CSNK2A1, CTH,
CTTNBP2, CX3CL1, CYP2C18, CYP2F1, CYP7A1, CYP8B1, CYSLTR2, DAGLA, DBT, DCHS1, DDX6, DENND11, DENND1B, DENND5A, DEPDC5, DES, DGCR8, DGKI, DHCR7, DHRS7B, DHX29, DIDO1, DIP2C, DIPK1A, DIRAS1,
DISP1, DLC1, DLG2, DMBT1, DMBX1, DMPK, DMTF1, DNAH1, DNAH11, DNAH6, DNAI4, DOP1A, DOP1B, DPF1, DSC1, DSEL, DTNBP1, DUSP5, DYNC2H1, ECE2, EEF2, EEPD1, EGFR, EIF4ENIF1, ELAPOR1,
ELOVL5, EML5, ENAM, ENOSF1, ENTPD4, ENTPD7, ENTR1, EOMES, EP400, EPB41L4A, EPHA7, EPS8L1, ERBB2, ERI2, ERN1, ERRFI1, ESF1, ETHE1, ETV5, EVC2, EXOSC10, FABP12, FAM193A, FAM78B, FANCD2,
FASTKD4, FAT3, FBXL6, FBXO10, FBXO46, FBXW10, FBXW11, FCAMR, FCF1, FCRL2, FERMT2, FGA, FGFR2, FHL3, FKTN, FLG, FLJ22184, FLJ34521, FLNC, FLT4, FMN2, FNTB, FOXN4, FREM2, FSHB,
FSIP2, FYB1, GAB4, GALT, GAST, GBE1, GCC1, GCNT7, GDI2, GFAP, GIGYF1, GLB1, GLI2, GLI3, GLRA2, GMIP, GNE, GNRH2, GOLGA5, GPAM, GPC4, GPER1, GPIHBP1, GPR132, GPR137B,
GPR158, GPR183, GPX5, GRAMD2A, GREB1L, GRIA4, GRIK4, GRIN3A, GRIP2, GRM4, GRM6, GRPR, GSTA3, GSTM5, GTF2IRD1, GTF3C1, GTF3C5, GUCY1A1, GUCY2F, H3C12, H3C13, H4C9, HAND2, HEATR5A, HEPACAM2,
HEPH, HERC2, HERC4, HEXA, HGD, HHAT, HLA-DQA2, HLA-DRB1, HMMR, HNRNPH3, HNRNPUL1, HOXB6, HS3ST4, HSD17B1, HUWE1, HYDIN, HYOU1, IDO1, IFNA5, IFNAR1, IFNK, IFRD1, IGF2R, IGFN1, IL16,
IMMT, IMPG1, INSM2, INSYN2B, INTS3, INVS, IPO9, IQCJ-SCHIP1, IQGAP2, IRX2, ISLR2, ITGB3, ITGB8, JAK1, JAML, JDP2, KCMF1, KCNA5, KCNC2, KCNH8, KCNMA1, KCNT1, KHDRBS3, KIAA0232, KIAA0319,
KIAA0586, KIAA0753, KIAA1191, KIAA1671, KIF20B, KIF5A, KIF9, KIR3DL1, KLK15, KMT2D, KRABD5, KRT32, KRTAP29-1, KRTAP5-2, KSR1, LAMC3, LDHAL6B, LFNG, LGALS13, LGALS9, LHX8, LILRB2, LILRB4, LIMCH1, LOXL3,
LRP1, LRP1B, LRP5, LRP5L, LRRC8D, LRRIQ4, LSM14A, LTBP1, MAP2, MAP3K19, MAP7D2, MAPK8IP2, MARCHF3, MATN4, MBD3, MBTPS2, MCM3AP, MCPH1, MECP2, MED13, MED17, MFGE8, MIA, MICAL3, MLLT10,
MLPH, MMACHC, MRAP2, MRS2, MSGN1, MTMR11, MTPAP, MUC1, MUC12, MUC16, MUC17, MUC19, MUC2, MUC4, MUC5AC, MUC5B, MVP, MYCBP2, MYH1, MYH11, MYL6, MYLK2, MYLK3, MYO16, MYO18B,
MYO1E, MYOM1, MZF1, NAALADL1, NABP1, NAGPA, NBEAL2, NCAM1, NCAN, NCAPG2, NCKAP1L, NCOA7, NDE1, NEB, NEK1, NEK11, NETO1, NFATC2, NFIB, NGLY1, NKIRAS1, NLRP4, NLRP5, NLRP9, NMBR,
NOD1, NOL8, NOMO3, NPAS1, NPHP3, NPL, NPY4R, NR0B1, NRG3, NRL, NRXN3, NTRK3, NUAK1, NUCB1, NUMA1, NYAP2, OAS3, OBP2B, OGDH, OGT, OLFM4, OPA3, OR10A7, OR12D3, OR2J1,
OR2J2, OR2L13, OR2T3, OR2T33, OR2T34, OR2T6, OR2Z1, OR4C12, OR4C6, OR4D2, OR4N4, OR51I2, OR51M1, OR52R1, OR5D14, OR5H2, OR5M8, OR5T2, OR5W2, OR6K3, OR9K2, ORM1, OTOG, OTUD7B, OVCH1,
P2RX6, P3H1, PAH, PAK5, PAPPA2, PARVG, PBRM1, PCDHA11, PCDHA12, PCDHA4, PCDHG@, PCDHGA2, PCK1, PCNX3, PDE10A, PDE4DIP, PDGFB, PDGFD, PDGFRB, PDGFRL, PDILT, PDLIM3, PDZD2, PEG3, PELP1,
PEX3, PGGHG, PHF19, PHF20L1, PIK3CA, PIK3R4, PKD1, PKDREJ, PKHD1, PKHD1L1, PKM, PLA2G4D, PLCB1, PLCG2, PLD1, PLEKHG3, PLTP, PLXNB1, PMP22, PNLIPRP1, POLD1, POLR1B, POM121L2, PPFIA3, PPHLN1,
PPP4R1L, PPWD1, PREB, PRICKLE4, PRKCG, PROK2, PRPH, PRUNE2, PSENEN, PSMD13, PTEN, PTGER3, PTPRF, PTPRR, PTPRS, PTPRT, PTPRU, PXDNL, PYCR1, QTRT1, RABEPK, RAD51B, RAD52, RAD54L, RAP2A,
RASGRP3, RASSF8, RBCK1, RBM28, RBM44, RELB, RET, RETNLB, RFX8, RGN, RGPD3, RHBG, RHOB, RIMS2, RIN3, RIOX2, RPL31, RREB1, RRP1, RRP7A, RTEL1, RTKN2, RUBCN, RYR2, RYR3,
SACS, SAMD14, SAMD9L, SAMSN1, SAT1, SCHIP1, SCML4, SCN9A, SCRN3, SEC24B, SEL1L2, SELPLG, SEPTIN14, SEPTIN2, SERPINA11, SFTPA1, SH2B3, SHANK2, SIK3, SIN3A, SIN3B, SIPA1L1, SKI, SLC10A1, SLC12A2,
SLC12A5, SLC25A41, SLC28A2, SLC2A9, SLC35A1, SLC37A3, SLC39A2, SLC40A1, SLC45A3, SLC4A10, SLC4A3, SLC5A2, SLC5A7, SLC5A8, SLC9A2, SLCO1B3, SLCO1B7, SMCR8, SMG6, SNAPC4, SNX13, SOAT2, SOX13, SPAG16, SPATA20,
SPATS2, SPDYE1, SPTBN5, SRCAP, SRPRA, SSTR4, ST18, STAG1, STARD9, STAT6, STK11, STK17A, STOX2, STX12, STX5, STYXL2, SUN1, SUPT5H, SV2C, SWAP70, SYCP1, SYCP2, SYNE1, SYNJ1, SYT10,
SYT14, SYTL2, TAAR8, TAS2R7, TASOR, TBC1D1, TBC1D23, TBC1D4, TBC1D8B, TBL1XR1, TCEA1, TCF20, TCOF1, TECPR1, TECTA, TEKTL1, TENM1, TENM2, TENM4, TENT4A, TEP1, TF, TFEB, TG, TGS1,
THAP3, THAP9, THOC2, TLE3, TLR6, TMC3, TMEM126A, TMEM131, TMEM17, TMEM182, TMEM42, TNFRSF10B, TNN, TNRC6C, TNS2, TNS4, TOGARAM2, TPO, TPTE2, TRAK1, TRIM41, TRIM49C, TRIM52, TRIM58, TRIOBP,
TRPC7, TRPM8, TRPS1, TRPV2, TSPAN4, TTC21B, TTI1, TTLL7, TTN, TUBGCP3, TUT1, TXNRD2, UBFD1, UBQLNL, UBR5, UCK1, UGCG, UIMC1, UNC45A, UNC5B, UPK3B, URGCP, USH1G, USH2A, USP13,
USP35, VARS1, VMP1, VPS13B, VPS13D, VWA8, WARS1, WASHC5, WDFY2, WDR19, WDR41, WDR43, WDR49, WLS, WNK2, WNT2B, WSCD1, WWC2, XIRP1, XPO1, YLPM1, YY1AP1, ZBTB26, ZBTB37, ZFHX3,
ZFHX4, ZFYVE1, ZHX3, ZIC4, ZIM2, ZNF106, ZNF134, ZNF160, ZNF165, ZNF233, ZNF268, ZNF345, ZNF404, ZNF41, ZNF415, ZNF431, ZNF445, ZNF470, ZNF480, ZNF507, ZNF534, ZNF547, ZNF585A, ZNF638, ZNF646,
ZNF652, ZNF665, ZNF700, ZNF717, ZNF75D, ZNF808, ZNF814, ZNF827, ZNF84, ZNF846, ZNFX1, ZNHIT2, ZP4, ZSCAN20, ZSCAN9, ZZEF1
